GO term: DNA-binding transcription factor activity
Species: Candida albicans SC5314
Database: Gene Ontology annotations
Description: A transcription regulator activity that modulates transcription of gene sets via selective and non-covalent binding to a specific double-stranded genomic DNA sequence (sometimes referred to as a motif) within a cis-regulatory region. Regulatory regions include promoters (proximal and distal) and enhancers. Genes are transcriptional units, and include bacterial operons.
Identifier: GO:0003700
Synonyms: DNA binding transcription factor activity; gene-specific transcription factor activity; sequence-specific DNA binding transcription factor activity
Parent terms: is a transcription regulator activity
Child terms with annotated genes: DNA-binding transcription factor activity, RNA polymerase II-specific (142); DNA-binding transcription activator activity (56); DNA-binding transcription repressor activity (9)
Aspect: molecular function
Evidence codes: IBA biological aspect of ancestor; IDA direct assay; IEA electronic annotation; IGI genetic interaction; IMP mutant phenotype; IPI physical interaction; ISA sequence alignment; ISO sequence orthology; ISS sequence or structural similarity; NAS non-traceable author statement; TAS traceable author statement

Genes annotated directly (139):
- ADA2 (chromatin-binding transcription regulator): enables, ISS PMID:15964282
- ADR1 (DNA-binding transcription factor): enables, ISS PMID:15964282
- AHR1 (Zn(II)2Cys6 transcription factor AHR1): enables, IMP PMID:21299649; IBA
- ARG81 (Arg81p): enables, ISS PMID:15964282
- ASH1 (DNA-binding transcription repressor): enables, IGI with SGD:S000001668 PMID:12446785; ISS PMID:12073088
- BAS1 (Myb-related transcription factor BAS1): enables, ISS PMID:15964282
- BCR1 (transcription factor BCR1): enables, IMP PMID:15964282; ISS PMID:15964282
- BRE1 (E3 ubiquitin-protein ligase): enables, ISS PMID:15964282
- CAALFM_C102720WA (uncharacterized protein): enables, ISS PMID:15964282
- CAALFM_C104510WA (uncharacterized protein): enables, ISS PMID:15964282
- CAALFM_C104560WA (ubiquitin-protein ligase): enables, ISS PMID:15964282
- CAALFM_C200640WA (uncharacterized protein): enables, ISS PMID:15964282
- CAALFM_C201870CA (uncharacterized protein): enables, ISS PMID:15964282
- CAALFM_C202630WA (uncharacterized protein): enables, ISS PMID:15964282
- CAALFM_C207040WA (uncharacterized protein): enables, ISS PMID:15964282
- CAALFM_C301220WA (uncharacterized protein): enables, ISS PMID:15964282
- CAALFM_C404510WA (transcription factor TFIIIC subunit): enables, ISS PMID:15964282
- CAALFM_C407150WA (uncharacterized protein): enables, ISS PMID:15964282
- CAALFM_C504410CA (uncharacterized protein): enables, ISS PMID:15964282
- CAALFM_C601920CA (uncharacterized protein): enables, ISS PMID:15964282
- CAALFM_CR02120CA (uncharacterized protein): enables, ISS PMID:15964282
- CAALFM_CR02510WA (uncharacterized protein): enables, ISS PMID:15964282
- CAALFM_CR03240CA (uncharacterized protein): enables, ISS PMID:15964282
- CAALFM_CR03310CA (uncharacterized protein): enables, ISS PMID:15964282
- CAP1 (DNA-binding transcription factor): enables, ISO PMID:18759110
- CAP4 (Cap4p): enables, IEA; ISO PMID:18759110
- CAS1 (ATP-dependent DNA helicase): enables, ISS PMID:15964282
- CAS5 (Cas5p): enables, ISS PMID:15964282
- CAT8 (DNA-binding transcription factor): enables, IMP PMID:15764370
- CBF1 (Cbf1p): enables, IGI with SGD:S000003821 PMID:11481675; IEA; IBA
- CPH1 (homeodomain family transcription factor): enables, IGI with SGD:S000001126 PMID:7992058; IGI with SGD:S000001126 PMID:8083193; ISS PMID:7992058; IBA
- CPH2 (Cph2p): enables, IMP PMID:11533231; ISS PMID:15964282
- CRZ1 (DNA-binding transcription factor): enables, IGI with SGD:S000004972 PMID:16044281; IGI with SGD:S000004972 PMID:16468987; IDA PMID:37723578; ISS PMID:15557662; 1 more
- CRZ2 (Crz2p): enables, ISS PMID:15964282
- CTA8 (stress-responsive transcription factor): enables, ISO PMID:19818013; IBA
- CWT1 (Cwt1p): enables, ISS PMID:13129622; ISO PMID:18759110
- CZF1 (Zn(II)2Cys6 transcription factor CZRF1): enables, ISS PMID:1409649
- ECM22 (Ecm22p): enables, ISS PMID:15964282
- EFG1 (KilA-N domain-containing central transcriptional regulator EFG1): enables, TAS PMID:9155024; IGI with SGD:S000004618 PMID:11238897; IDA PMID:15218092; IMP PMID:12798685; 1 more
- EFH1 (KilA-N domain-containing transcriptional regulator EFH1): enables, IDA PMID:15218092; ISS PMID:15218092; IBA
- FCR1 (Fcr1p): enables, IGI with SGD:S000002981, SGD:S000000101 PMID:9864335; ISS PMID:9864335
- FCR3 (Fcr3p): enables, IGI PMID:11561289; ISS PMID:11561289; ISO PMID:18759110
- FGR15 (Fgr15p): enables, ISS PMID:15964282
- FGR17 (Fgr17p): enables, ISS PMID:15964282
- FGR27 (Fgr27p): enables, ISS PMID:15964282
- FKH2 (forkhead family transcription factor): enables, IMP PMID:12455696; IEA
- GAL4 (galactose-responsive transcription factor): enables, ISS PMID:15964282
- GAT1 (Gat1p): enables, IMP PMID:14617156; IEA
- GCN4 (amino acid starvation-responsive transcription factor): enables, IDA PMID:15946869; ISS PMID:12374745
- GLN3 (nitrogen-responsive transcriptional regulator): enables, ISA PMID:17950010; ISS PMID:17369441
- HAC1 (transcription factor): enables, IEA; ISS PMID:15964282; ISA PMID:18602013
- HAP3 (Hap3p): enables, NAS PMID:15387822
- HAP31 (Hap31p): enables, NAS PMID:15387822
- HAP5 (Hap5p): enables, IMP PMID:18503007; IMP PMID:16215174
- HFL1 (DNA polymerase epsilon noncatalytic subunit): enables, IPI PMID:39370643
- INO2 (Ino2p): enables, IDA PMID:17588177
- IRF1: enables, IDA PMID:36004328
- KCS1 (inositol polyphosphate kinase): enables, ISS PMID:15964282
- LYS14 (Lys14p): enables, ISS PMID:15964282; IBA
- LYS142 (Lys142p): enables, ISS PMID:15964282; IBA
- LYS143 (Lys143p): enables, ISS PMID:15964282; IBA
- LYS144 (Lys144p): enables, ISS PMID:15964282; IBA
- MAC1 (Mac1p): enables, IMP PMID:15256562; ISS PMID:12777486
- MCM1 (transcription factor): enables, ISS PMID:11443097
- MDM34 (ERMES complex subunit): enables, ISS PMID:15964282
- MET32: enables, ISS PMID:15964282
- MIG1 (transcription factor): enables, IGI with SGD:S000003003 PMID:10629176; ISS PMID:15964282
- MIG2: enables, ISS PMID:15964282
- MRR2 (Mrr2p): enables, ISS PMID:15964282; ISO PMID:18759110
- MSN4 (stress-responsive transcriptional activator): enables, ISS PMID:15964282
- MSS11 (Mss11p): enables, IDA PMID:19734367
- MTLA1 (Mtla1p): enables, IMP PMID:10455055; ISS PMID:10455055
- MTLA2 (Mtla2p): enables, TAS PMID:14745027; ISS PMID:14622594
- MTLALPHA1: enables, ISS PMID:10455055
- MTLALPHA2: enables, IMP PMID:10455055; ISS PMID:10455055
- NDE1 (NADH-ubiquinone reductase (H(+)-translocating)): enables, ISS PMID:15964282
- NDT80 (transcription factor): enables, IDA PMID:15561818; IDA PMID:22002580; IMP PMID:22002580; ISS PMID:15561818; 1 more
- NRG1 (Nrg1p): enables, IDA PMID:11532938; IDA PMID:15946869; IMP PMID:11532938; ISS PMID:11532939
- OFI1 (Ofi1p): enables, ISS PMID:15964282; IBA
- PPR1 (Ppr1p): enables, ISS PMID:15964282
- PZF1 (Pzf1p): enables, ISS PMID:15964282; IBA
- RAD18 (E3 ubiquitin-protein ligase): enables, ISS PMID:15964282
- RBF1 (Rbf1p): enables, IDA PMID:9043119
- REP1 (Rep1p): enables, IEA; IBA
- RFG1 (HMG domain-containing transcriptional repressor): enables, IGI with SGD:S000006269 PMID:11290707
- RFX2 (Rfx2p): enables, IGI with SGD:S000004166 PMID:19252121; IMP PMID:19252121
- RIM101 (alkaline-responsive transcriptional regulator): enables, ISS PMID:15964282
- RON1: enables, IEA; IBA
- RPN4 (stress-regulated transcription factor): enables, ISS PMID:15534694
- RRN11 (Rrn11p): enables, ISS PMID:15964282
- RTG3 (Rtg3p): enables, ISS PMID:15964282
- SEF1 (Sef1p): enables, ISS PMID:15964282
- SFL1 (Sfl1p): enables, IEA; IBA
- SFL2 (Sfl2p): enables, IDA PMID:23966855; IBA
- SFU1 (Sfu1p): enables, IMP PMID:15387822; IEA; ISS PMID:15387822
- SIN3 (transcriptional regulator): enables, IMP PMID:12798685
- SIP5 (Sip5p): enables, ISS PMID:15964282
- SPT14 (phosphatidylinositol N-acetylglucosaminyltransferase): enables, ISS PMID:15964282
- STB5 (Stb5p): enables, ISS PMID:15964282; ISO PMID:18759110
- STP1 (Stp1p): enables, IMP PMID:16227594
- STP2 (Stp2p): enables, IMP PMID:16227594
- STP4 (Stp4p): enables, ISS PMID:15964282
- SUC1 (transcription factor): enables, ISS PMID:1729210
- TAF14 (TATA-binding protein-associated factor): enables, ISS PMID:15964282
- TAF145 (Taf145p): enables, ISS PMID:15964282
- TBF1 (Tbf1p): enables, ISA PMID:18342603
- TBP1 (TATA-binding protein): enables, IGI with SGD:S000000950 PMID:9537374; ISS PMID:9537374
- TEA1 (Tea1p): enables, ISS PMID:15964282
- TEC1 (transcription factor TEC1): enables, IMP PMID:15964282; IDA PMID:20454615
- TFB3 (TFIIH/NER complex subunit): enables, ISS PMID:15964282
- THI20 (trifunctional hydroxymethylpyrimidine kinase/phosphomethylpyrimidine kinase/thiaminase): enables, ISS PMID:15964282
- TRY4 (Try4p): enables, ISS PMID:15964282
- TYE7 (regulatory transcription factor TYE7): enables, IDA PMID:19816560
- UGA3 (Uga3p): enables, ISS PMID:15964282; IBA
- UGA33 (Uga33p): enables, ISS PMID:15964282
- UME6 (Zn(II)2Cys6 transcription factor UME6): enables, IMP PMID:18216277; ISS PMID:15964282
- UME7 (DNA-binding transcriptional regulator): enables, ISS PMID:15964282
- WAR1 (War1p): enables, ISO PMID:18759110
- WOR1 (transcription factor WOR1): enables, IDA PMID:20660774; IDA PMID:16899543
- ZCF10 (Zcf10p): enables, ISS PMID:15964282; IBA
- ZCF14 (Zcf14p): enables, ISS PMID:15964282
- ZCF17 (Zcf17p): enables, ISS PMID:15964282
- ZCF18 (Zcf18p): enables, ISS PMID:15964282
- ZCF2 (Zcf2p): enables, ISS PMID:15964282
- ZCF25 (Zcf25p): enables, ISS PMID:15964282
- ZCF26 (Zcf26p): enables, ISS PMID:15964282
- ZCF27 (Zcf27p): enables, ISS PMID:15964282
- ZCF28 (Zcf28p): enables, ISS PMID:15964282
- ZCF35 (Zcf35p): enables, ISO PMID:18759110
- ZCF38 (Zcf38p): enables, ISS PMID:15964282
- ZCF39 (Zcf39p): enables, ISS PMID:15964282
- ZCF4 (Zcf4p): enables, ISS PMID:15964282
- ZCF5 (Zcf5p): enables, ISS PMID:15964282
- ZCF6 (Zcf6p): enables, ISS PMID:15964282
- ZCF9 (Zcf9p): enables, ISS PMID:15964282; IBA
- ZFU2 (Zfu2p): enables, ISS PMID:15964282
- ZMS1: enables, ISS PMID:15964282
- ZNC1 (Znc1p): enables, ISS PMID:15964282
- ZPR1 (zinc finger-containing protein): enables, ISS PMID:15964282

Genes annotated directly: enables, IEA (11):
- GZF3 (Gzf3p)
- RCA1 (Rca1p)
- RFX1 (Rfx1p)
- CAALFM_C111690WA (uncharacterized protein)
- FHL1 (Fhl1p)
- CUP2 (Cup2p)
- SKO1 (Sko1p)
- HAP2 (Hap2p)
- CAALFM_C103460CA (uncharacterized protein)
- CAALFM_CR02430CA (uncharacterized protein)
- MET28 (Met28p)

Genes annotated directly: enables, IBA (8):
ZCF32, CAALFM_CR03510WA, CAALFM_C603550CA, GRF10, ZCF23, CAALFM_C109110WA, ZCF11, SKN7

Further genes annotated to more specific terms (64):
- HAP43 (Hap43p)
- HCM1 (Hcm1p)
- MRR1 (Mrr1p)
- HAL9 (Hal9p)
- UPC2 (Upc2p)
- ZCF3 (Zcf3p)
- CTA4 (oleate-activated transcription factor)
- DAL81 (Dal81p)
- RHA1
- MNL1 (Mnl1p)
- SFP1 (zinc-coordinating transcription factor)
- PHO4 (phosphate-sensing transcription factor)
- FLO8 (Flo8p)
- SUT1 (Sut1p)
- CTF1 (Ctf1p)
- SWI4 (SBF complex DNA-binding subunit)
- WOR2 (Zn(II)2Cys6 transcription factor WOR2)
- CTA7 (Cta7p)
- LEU3 (leucine-responsive transcriptional regulator)
- ZCF31 (Zcf31p)
- CUP9 (transcription factor CUP9)
- BRG1 (GATA-type transcription factor BRG1)
- ZCF24 (Zcf24p)
- CGA1
- ZCF8 (Zcf8p)
- CAALFM_C306150WA (uncharacterized protein)
- ACE2 (DNA-binding transcription factor)
- ZCF30 (Zcf30p)
- ZCF22 (Zcf22p)
- SEF2 (Sef2p)
- TUP1 (chromatin-silencing transcriptional regulator)
- CAALFM_C205860CA (uncharacterized protein)
- ROB1 (Zn(II)2Cys6 transcription factor ROB1)
- ZCF1 (Zcf1p)
- CAALFM_C205640WA (uncharacterized protein)
- ZCF29 (Zcf29p)
- PUT3 (Put3p)
- ARO80 (Aro80p)
- RGT1 (Rgt1p)
- UGA32 (Uga32p)
- ZCF7 (Zcf7p)
- ARG83 (Arg83p)
- ZCF15 (Zcf15p)
- ZCF21 (Zcf21p)
- MET4 (Met4p)
- RTG1 (Rtg1p)
- CAALFM_C207370WA (uncharacterized protein)
- TRY5 (Try5p)
- ZCF19 (Zcf19p)
- HMS1 (Hms1p)
- SWI6 (transcriptional regulator)
- YOX1 (Yox1p)
- ZCF16 (Zcf16p)
- NGS1 (Ngs1p)
- ASG1 (Asg1p)
- HOT1
- ZCF20 (Zcf20p)
- RME1 (Rme1p)
- TAC1 (Tac1p)
- MBP1 (transcription factor)
- RLM1 (Rlm1p)
- ZCF13 (Zcf13p)
- CAALFM_C205770WA (uncharacterized protein)
- CSR1 (Csr1p)
